# cfa-miR-551a

Organism: Canis lupus familiaris
Source: miRDB v6.0
Method: targets predicted by MirTarget, scored from 50 to 100; a score above 80 is most likely real

Predicted targets, score 80 to 90 (5):
SPRING1 GPR179 SEMA4D RBM33 ADGRL1

Predicted targets, score 90 to 100 (1):
- ZFP36 (ZFP36 ring finger protein)

Transcript models since retired from RefSeq, score 80 or more (4):
XM_005615959, XM_005624598, XM_014117969, XM_014121983
